Organism: Mus musculus
Source: CellMarker 2.0
Tissue: Bone marrow
Condition: Breast Cancer

Marker genes (4):
- Cd40 (CD40 antigen): experiment (PMID 31475002)
- Cd80 (CD80 antigen): experiment (PMID 31475002)
- Cd86 (CD86 antigen): experiment (PMID 31475002)
- I-Ad: experiment (PMID 31475002)

Cell type: Mature dendritic cell, Bone marrow, Breast Cancer
Cell Ontology: CL:0000841
Papers: Sequential Anti-PD1 Therapy Following Dendritic Cell Vaccination Improves Survival in a HER2 Mammary Carcinoma Model and Identifies a Critical Role for CD4 T Cells in Mediating the Response. Frontiers in immunology 2019 (PMID 31475002)
